EPIRUBICIN HYDROCHLORIDE
Homo sapiens, DGIdb

Targets (7):
- ATXN2 (ataxin 2): DTC
- IDH1 (isocitrate dehydrogenase (NADP(+)) 1): DTC
- NFE2L2 (NFE2 like bZIP transcription factor 2): DTC
- POLI (DNA polymerase iota): DTC
- SMAD3 (SMAD family member 3): DTC
- USP1 (ubiquitin specific peptidase 1): DTC
- WRN (WRN RecQ like helicase): DTC
